Saccharolobus islandicus Y.G.57.14: curated Gene Ontology annotations
Source: UniProt-GOA
Evidence codes: ISS sequence or structural similarity

glycerol kinase activity (molecular function, GO:0004370)
- glpK (Glycerol kinase): enables, ISS

homocitrate synthase activity (molecular function, GO:0004410)
- YG5714_1230 (Homocitrate synthase): enables, ISS

ribonucleoside triphosphate phosphatase activity (molecular function, GO:0017111)
- YG5714_0048 (Probable inosine/xanthosine triphosphatase): enables, ISS

glycerol metabolic process (biological process, GO:0006071)
- glpK: involved in, ISS

proteasome core complex, alpha-subunit complex (cellular component, GO:0019773)
- psmA (Proteasome subunit alpha): part of, ISS
